Organism: Homo sapiens
Source: Harmonizome dataset DisGeNET Gene-Disease Associations
Set type: disease
Association: gene-disease associations curated from genetic association studies
Measurement: genetic association by data aggregation from genome-wide association and other genetic association studies

Genes (27):
- ADRB2 (adrenoceptor beta 2)
- TLR4 (toll like receptor 4)
- NFE2L2 (NFE2 like bZIP transcription factor 2)
- RECK (reversion inducing cysteine rich protein with kazal motifs)
- IL17A (interleukin 17A)
- IGF1 (insulin like growth factor 1)
- PCBP2 (poly(rC) binding protein 2)
- IL13 (interleukin 13)
- TRPM8 (transient receptor potential cation channel subfamily M member 8)
- CXCL8 (C-X-C motif chemokine ligand 8)
- KLK15 (kallikrein related peptidase 15)
- ALOX15 (arachidonate 15-lipoxygenase)
- CXCR2 (C-X-C motif chemokine receptor 2)
- PTEN (phosphatase and tensin homolog)
- GC (GC vitamin D binding protein)
- POSTN (periostin)
- TNF (tumor necrosis factor)
- ADM (adrenomedullin)
- CHI3L1 (chitinase 3 like 1)
- ACE (angiotensin I converting enzyme)
- IL4 (interleukin 4)
- IL6 (interleukin 6)
- PDE4A (phosphodiesterase 4A)
- CCS (copper chaperone for superoxide dismutase)
- PDE4B (phosphodiesterase 4B)
- FAM13A (family with sequence similarity 13 member A)
- HHIP (hedgehog interacting protein)

Gene list: Asthma With Copd
Link: https://www.disgenet.org/browser/0/1/0/C0865800
